# negative regulation of phosphatase activity

Organism: Candida tropicalis MYA-3404
Source: Gene Ontology annotations
Aspect: biological process
Evidence codes: IEA electronic annotation

Any process that decreases the rate or frequency of phosphatase activity. Phosphatases catalyze the hydrolysis of phosphoric monoesters, releasing inorganic phosphate.

Genes annotated directly (1):
- CTRG_05970 (uncharacterized protein): acts upstream of or within, IEA

Identifier: GO:0010923
Parent terms: is a regulation of phosphatase activity; is a negative regulation of dephosphorylation; is a negative regulation of hydrolase activity
